Phenotype: abnormal hepatobiliary system morphology
Species: Mus musculus
Database: Mouse Genome Informatics, Mammalian Phenotype annotations of single-gene genotypes
Description: any structural anomaly of any of the tissues of the liver or biliary system
Identifier: MP:0002138
Synonyms: abnormal liver/biliary system morphology; liver/hepatic system: dysmorphology
Parent terms: is a liver/biliary system phenotype
Child terms with annotated genes: abnormal liver morphology (1416); abnormal hepatobiliary system development (71); abnormal biliary tract morphology (128); abnormal oval cell morphology (4); increased hepatobiliary system tumor incidence (104); decreased hepatobiliary system tumor incidence (6)
Further genes annotated only to more specific terms: 1449

Genes whose perturbation gives this phenotype (10):
- B9d1 (B9 protein domain 1): B9d1<tm1d(EUCOMM)Wtsi>/B9d1<tm1d(EUCOMM)Wtsi> PMID:21763481
- hf (hepatic fusion): hf/hf
- Socs2 (suppressor of cytokine signaling 2): Socs2<tm1Wehi>/Socs2<tm1Wehi> PMID:10890450
- Arg1 (arginase, liver): Arg1<tm1Rki>/Arg1<tm1Rki> PMID:12052859
- Cyp2c70 (cytochrome P450, family 2, subfamily c, polypeptide 70): Cyp2c70<em1Sjka>/Cyp2c70<em1Sjka> PMID:35934110
- Relb (Relb proto-oncogene, NFKB subunit): Relb<tm1Brv>/Relb<tm1Brv> PMID:7834753
- Map3k14 (mitogen-activated protein kinase kinase kinase 14): Map3k14<aly>/Map3k14<aly> PMID:9620319
- Acvrl1 (activin A receptor, type II-like 1): Acvrl1<tm1Enl>/Acvrl1<+> PMID:12588795
- Abcb4 (ATP-binding cassette, sub-family B member 4): Abcb4<tm1Bor>/Abcb4<tm1Bor> PMID:7977654
- Pkhd1 (polycystic kidney and hepatic disease 1): Pkhd1<tm1Som>/Pkhd1<tm1Som> PMID:18202188
